PMC10243915-uxad037 Suppl Supplementary Table S1B-Table s3b.pdf-467-LIMK2 LIMK2
Homo sapiens, Enrichr library Rummagene kinases

Study: PMC10243915
Set type: gene sets mined from supplementary tables of open-access papers
Resource: https://rummagene.com/

Genes (34):
- AGTRAP (angiotensin II receptor associated protein)
- ATXN2L (ataxin 2 like)
- B3GNT6 (UDP-GlcNAc:betaGal beta-1,3-N-acetylglucosaminyltransferase 6)
- CD74 (CD74 molecule)
- CEP43 (centrosomal protein 43)
- CHRNG (cholinergic receptor nicotinic gamma subunit)
- CTU2 (cytosolic thiouridylase subunit 2)
- EIF3I (eukaryotic translation initiation factor 3 subunit I)
- FAM110C (family with sequence similarity 110 member C)
- FCER2 (Fc epsilon receptor II)
- FOXD4 (forkhead box D4)
- FOXD4L1 (forkhead box D4 like 1)
- FOXD4L3 (forkhead box D4 like 3)
- FOXD4L4 (forkhead box D4 like 4)
- FOXD4L5 (forkhead box D4 like 5)
- FOXD4L6 (forkhead box D4 like 6)
- FSCN3 (fascin actin-bundling protein 3)
- HPS6 (HPS6 biogenesis of lysosomal organelles complex 2 subunit 3)
- IRX1 (iroquois homeobox 1)
- KCNG2 (potassium voltage-gated channel modifier subfamily G member 2)
- KCNJ15 (potassium inwardly rectifying channel subfamily J member 15)
- LAMTOR1 (late endosomal/lysosomal adaptor, MAPK and MTOR activator 1)
- MRAP (melanocortin 2 receptor accessory protein)
- NAA16 (N-alpha-acetyltransferase 16, NatA auxiliary subunit)
- NEK1 (NIMA related kinase 1)
- OR51I1 (olfactory receptor family 51 subfamily I member 1)
- OSCP1 (organic solute carrier partner 1)
- PCDHAC2 (protocadherin alpha subfamily C, 2)
- PGR (progesterone receptor)
- PLCE1 (phospholipase C epsilon 1)
- RERGL (RERG like)
- SLC18A3 (solute carrier family 18 member A3)
- SLC49A3 (solute carrier family 49 member 3)
- TONSL (tonsoku like, DNA repair protein)
